Organism: Mus musculus
Source: PathWhiz, Enrichment Map gene sets
Note: members projected from human orthologs

Genes (10):
Tkt, G6pdx, Pfkl, Fbp1, Gpi1, Rpia, Taldo1, Rbks, Aldoa, Prps1

Pathway: Glucose-6-phosphate Dehydrogenase Deficiency
Identifier: PW122063
